Organism: Homo sapiens
Source: RegNetwork

Targets (3):
- CLOCK (clock circadian regulator)
- EPAS1 (endothelial PAS domain protein 1)
- SERPINE1 (serpin family E member 1)

Regulator: ARNTL2 (basic helix-loop-helix ARNT like 2)
